Set: GOBP_ARACHIDONATE_METABOLIC_PROCESS
Species: Homo sapiens
Database: MSigDB 2026.2.Hs, GO biological process
Description: arachidonate metabolic process
Exact source: GO:0019369

Members (61):
CTHRC1 CYP4F3 CYP2C9 MGST3 CYP4A11 FAAH2 PLA2G4B PLA2G10 SIGMAR1 HPGDS CYP2C8 CYP1B1 CYP4Z1 CYP2S1 PTGIS PTGES3 AWAT1 CYP4F2 PLA2G4C PTGS1 ALOX12B CYP4F8 MGLL CYP2F1 PNPLA8
ALOXE3 ABHD12 DAGLB CYP1A1 PLA2G4A FAAH CYP2B6 CYP2J2 PTGDS CYP1A2 CYP4F12 CYP2D6 ALOX15B ALOX15 CYP2C18 GPX4 EPHX1 CYP4F11 PTGS2 CYP2A13 ALOX5 CYP4A22 CYP2E1 ALOX12 CYP2C19
PTGES2 ABHD6 PTGES CYP2D7 PRXL2B PLA2G2F CYP2A7 GPX1 DAGLA CYP2A6 CYP2U1
